# Presenile and Senile Dementia

Organism: Homo sapiens
Source: Rat Genome Database disease ontology annotations
Evidence codes: IAGP association of genotype and phenotype; ISO sequence orthology

Genes annotated directly (5):
- PSEN2 (presenilin 2): IAGP from ClinVar PMID:11723295; IAGP from ClinVar PMID:14623725
- IL1B (interleukin 1 beta): ISO PMID:23126199
- APOE (apolipoprotein E): IAGP from ClinVar PMID:10213549
- PSEN1 (presenilin 1): IAGP from ClinVar PMID:10643802
- APP (amyloid beta precursor protein): IAGP from ClinVar PMID:10097173; IAGP from ClinVar PMID:10821838; IAGP from ClinVar PMID:11063718; 4 more

Further genes annotated to more specific terms (1):
TREM2

Identifier: DOID:9000412
Parent terms: is a Alzheimer's disease
Child terms with annotated genes: Polycystic Lipomembranous Osteodysplasia with Sclerosing Leukoencephalopathy 2 (1)
